Organism: Aspergillus nidulans FGSC A4
Source: Gene Ontology annotations
Aspect: biological process
Evidence codes: IBA biological aspect of ancestor; IMP mutant phenotype

Genes annotated directly (2):
- niaD (nitrate reductase niaD): involved in, IMP PMID:14722082
- niiA (nitrite reductase niiA): involved in, IMP PMID:14722082; IBA

GO term: anaerobic respiration
The enzymatic release of energy from inorganic and organic compounds (especially carbohydrates and fats) which uses compounds other than oxygen (e.g. nitrate, sulfate) as the terminal electron acceptor.
Identifier: GO:0009061
Parent terms: is a cellular respiration
